Goblet cells, Large intestine
Mus musculus, singleCellBase

Papers: Single-cell transcriptomics of 20 Mouse organs creates a Tabula Muris
Tissue: Large intestine

Markers, PMID 30283141 (2):
- Atoh1 (atonal bHLH transcription factor 1)
- Spdef (SAM pointed domain containing ets transcription factor)
